# osmosensor activity

Organism: Rattus norvegicus
Source: Gene Ontology annotations
Aspect: molecular function
Evidence codes: IEA electronic annotation; ISO sequence orthology

Sensing extracellular osmolarity to initiate a change in cell activity, and spanning the membrane of the cell.

Genes annotated directly (1):
- Trpv4 (transient receptor potential cation channel, subfamily V, member 4): enables, IEA; ISO

Further genes annotated to more specific terms (6):
- Pkd2l1 (polycystin 2 like 1, transient receptor potential cation channel)
- Tmem63a (transmembrane protein 63a)
- Tmem63b (transmembrane protein 63B)
- Scn7a (sodium voltage-gated channel alpha subunit 7)
- Tmem63c (transmembrane protein 63c)
- Trpa1 (transient receptor potential cation channel, subfamily A, member 1)

Identifier: GO:0005034
Parent terms: is a transmembrane signaling receptor activity; is a molecular sensor activity
Child terms with annotated genes: osmolarity-sensing monoatomic cation channel activity (6)
